regulation of protein tyrosine kinase activity
Homo sapiens, Harmonizome dataset GO Biological Process Annotations

Any process that modulates the rate, frequency, or extent of protein tyrosine kinase activity. (Gene Ontology, GO_0061097)

Link: http://amigo.geneontology.org/amigo/term/GO:0061097
Set type: biological process
Association: gene-biological process associations from curated gene annotations
Measurement: association by literature curation

Genes (57):
- ABI1 (abl interactor 1)
- ACE (angiotensin I converting enzyme)
- ADAM17 (ADAM metallopeptidase domain 17)
- ADORA1 (adenosine A1 receptor)
- ADRA2A (adrenoceptor alpha 2A)
- ADRA2B (adrenoceptor alpha 2B)
- ADRA2C (adrenoceptor alpha 2C)
- AFAP1L2 (actin filament associated protein 1 like 2)
- AGT (angiotensinogen)
- APLP2 (amyloid beta precursor like protein 2)
- APP (amyloid beta precursor protein)
- CAV1 (caveolin 1)
- CBLC (Cbl proto-oncogene C)
- CCL5 (C-C motif chemokine ligand 5)
- CD24 (CD24 molecule)
- CEP43 (centrosomal protein 43)
- CSF1R (colony stimulating factor 1 receptor)
- DOK7 (docking protein 7)
- DVL2 (dishevelled segment polarity protein 2)
- EGF (epidermal growth factor)
- EPGN (epithelial mitogen)
- ERBB3 (erb-b2 receptor tyrosine kinase 3)
- ERCC6 (ERCC excision repair 6, chromatin remodeling factor)
- EREG (epiregulin)
- ERRFI1 (ERBB receptor feedback inhibitor 1)
- FBXW7 (F-box and WD repeat domain containing 7)
- GAS6 (growth arrest specific 6)
- GHRL (ghrelin and obestatin prepropeptide)
- GPRC5B (G protein-coupled receptor class C group 5 member B)
- GREM1 (gremlin 1, DAN family BMP antagonist)
- HYAL2 (hyaluronidase 2)
- IBTK (inhibitor of Bruton tyrosine kinase)
- LRP8 (LDL receptor related protein 8)
- MVP (major vault protein)
- NCK2 (NCK adaptor protein 2)
- NEURL1 (neuralized E3 ubiquitin protein ligase 1)
- PAK2 (p21 (RAC1) activated kinase 2)
- PDGFB (platelet derived growth factor subunit B)
- PSEN1 (presenilin 1)
- PSEN2 (presenilin 2)
- PTK6 (protein tyrosine kinase 6)
- PTPN1 (protein tyrosine phosphatase non-receptor type 1)
- RACK1 (receptor for activated C kinase 1)
- RAP2B (RAP2B, member of RAS oncogene family)
- RAP2C (RAP2C, member of RAS oncogene family)
- RELN (reelin)
- SH3BP5 (SH3 domain binding protein 5)
- SHC1 (SHC adaptor protein 1)
- SNX6 (sorting nexin 6)
- SOCS4 (suppressor of cytokine signaling 4)
- SOCS5 (suppressor of cytokine signaling 5)
- SRCIN1 (SRC kinase signaling inhibitor 1)
- TGFA (transforming growth factor alpha)
- UNC119 (unc-119 lipid binding chaperone)
- WNT3A (Wnt family member 3A)
- ZFYVE28 (zinc finger FYVE-type containing 28)
- ZGPAT (zinc finger CCCH-type and G-patch domain containing)
